microRNA set: positive regulation of spindle assembly (GO:1905832)
Species: Homo sapiens
Database: miEAA, GO Annotations indirect mature

microRNAs (91):
- hsa-miR-3160-5p
- hsa-miR-3660
- hsa-miR-539-5p
- hsa-miR-17-5p
- hsa-miR-143-5p
- hsa-miR-96-5p
- hsa-miR-3135b
- hsa-miR-17-3p
- hsa-miR-1252-5p
- hsa-miR-26b-5p
- hsa-miR-215-5p
- hsa-miR-7112-3p
- hsa-miR-383-3p
- hsa-miR-7977
- hsa-miR-409-5p
- hsa-miR-92a-3p
- hsa-miR-103b
- hsa-miR-564
- hsa-miR-3065-3p
- hsa-miR-335-5p
- hsa-miR-378a-5p
- hsa-miR-4767
- hsa-miR-4474-5p
- hsa-miR-5687
- hsa-miR-4695-5p
- hsa-miR-6721-5p
- hsa-miR-197-3p
- hsa-miR-1972
- hsa-miR-193b-3p
- hsa-miR-4779
- hsa-miR-6753-5p
- hsa-miR-5693
- hsa-miR-221-3p
- hsa-miR-504-3p
- hsa-miR-615-3p
- hsa-miR-6809-3p
- hsa-miR-149-5p
- hsa-miR-6879-3p
- hsa-miR-7112-5p
- hsa-miR-675-5p
- hsa-miR-18a-5p
- hsa-miR-7113-5p
- hsa-miR-4768-5p
- hsa-let-7b-5p
- hsa-miR-26a-5p
- hsa-miR-500b-3p
- hsa-miR-455-3p
- hsa-miR-16-5p
- hsa-miR-4284
- hsa-miR-373-3p
- hsa-miR-6854-5p
- hsa-miR-20a-5p
- hsa-miR-485-5p
- hsa-miR-382-5p
- hsa-miR-4486
- hsa-miR-122-5p
- hsa-miR-24-3p
- hsa-miR-6760-3p
- hsa-miR-5698
- hsa-miR-6833-3p
- hsa-miR-6773-3p
- hsa-miR-6754-3p
- hsa-miR-651-5p
- hsa-miR-4526
- hsa-miR-6515-3p
- hsa-miR-3652
- hsa-miR-32-3p
- hsa-miR-569
- hsa-miR-3178
- hsa-miR-4753-3p
- hsa-miR-7705
- hsa-miR-6816-3p
- hsa-miR-877-3p
- hsa-miR-769-5p
- hsa-miR-1911-3p
- hsa-miR-4704-3p
- hsa-miR-215-3p
- hsa-miR-544a
- hsa-miR-412-3p
- hsa-miR-4266
- hsa-miR-1208
- hsa-miR-15a-5p
- hsa-miR-192-5p
- hsa-miR-891a-3p
- hsa-miR-211-3p
- hsa-miR-6499-3p
- hsa-miR-4430
- hsa-miR-4466
- hsa-miR-1236-3p
- hsa-miR-6837-3p
- hsa-miR-323a-3p
